Organism: Homo sapiens
Source: singleCellBase
Tissue: Eye or Liver

Markers, PMID 31980621 (2):
PECAM1, VWF

Cell type: Endothelial cells, Eye or Liver
Papers: Single-cell analysis reveals new evolutionary complexity in uveal melanoma
